Organism: Homo sapiens
Source: Harmonizome dataset PFOCR Pathway Figure Associations 2023
Set type: pathway

Genes (9):
TSC1, DEPTOR, ULK1, MTOR, TSC2, RICTOR, RHEB, MLST8, ELF3

Gene set: PMC3160786__F1
mTOR signaling pathwayu2003The scheme depicts mTOR signaling cascade in the regulation of energy and growth factor-dependent translation and autophagy (Pathway Figure Optical Character Recognition, )
Study: PMC3160786
Link: https://pfocr.wikipathways.org/figures/PMC3160786__F1.html
